carboxylic ester hydrolase activity
Homo sapiens, Gene Ontology annotations

Catalysis of the hydrolysis of a carboxylic ester bond.

Identifier: GO:0052689
Parent terms: is a hydrolase activity, acting on ester bonds
Child terms with annotated genes: aminoacyl-tRNA deacylase activity (13); 1-alkyl-2-acetylglycerophosphocholine esterase activity (9); peptidyl-tRNA hydrolase activity (6); arylesterase activity (6); cholinesterase activity (2); gluconolactonase activity (1); A2-type glycerophospholipase activity (36); sterol ester esterase activity (8); triacylglycerol lipase activity (24); 6-phosphogluconolactonase activity (2); short-chain carboxylesterase activity (7); lactonohydrolase activity (3); monoacylglycerol lipase activity (20); methylumbelliferyl-acetate deacetylase activity (3); acetylalkylglycerol acetylhydrolase activity (2); alpha-amino-acid esterase activity (1); galactolipase activity (1); retinyl-palmitate esterase activity (10); acyloxyacyl hydrolase activity (1); protein methylesterase activity (1); all-trans-retinyl-ester hydrolase, 11-cis retinol forming activity (1); O-acetyl-ADP-ribose deacetylase activity (4); diphthine methylesterase activity (1); heparan sulfate N-deacetylase activity (4); mycophenolic acid acyl-glucuronide esterase activity (1); B-type glycerophospholipase activity (1); carboxylesterase activity (13); FAHFA hydrolase activity (3); A1-type glycerophospholipase activity (42); palmitoleyl hydrolase activity (1)
Aspect: molecular function
Evidence codes: IBA biological aspect of ancestor; IEA electronic annotation; NAS non-traceable author statement; TAS traceable author statement

Genes annotated directly (7):
- ABHD11 (abhydrolase domain containing 11): enables, IBA
- ABHD5 (abhydrolase domain containing 5, lysophosphatidic acid acyltransferase): enables, IBA
- ABHD8 (abhydrolase domain containing 8): enables, IBA
- CES1P1 (carboxylesterase 1 pseudogene 1): enables, TAS PMID:10452915
- CES2 (carboxylesterase 2): enables, TAS PMID:9169443
- CES3 (carboxylesterase 3): enables, TAS
- ESD (esterase D): enables, NAS PMID:3164702

Genes annotated directly: enables, IEA (22):
LIPG LIPK LPL LIPJ LCAT LIPC AADAC NCEH1 PNLIPRP1 LIPN PNLIPRP3 LIPH LIPI LIPA PNLIPRP2 LIPF PLA1A AADACL4 AADACL2 LIPM AADACL3 PNLIP

Further genes annotated to more specific terms (124):
AARS1, AARS2, AARSD1, ABHD1, ABHD10, ABHD12, ABHD12B, ABHD15, ABHD16A, ABHD16B, ABHD2, ABHD3, ABHD4, ABHD6, ACHE, ADPRS, ADTRP, AIG1, ALDH2, AOAH, APMAP, ASPG, BCHE, BPHL, CA1,
CA2, CEL, CES1, CES4A, CES5A, DAGLA, DAGLB, DDHD1, DDHD2, DGAT1, DPH7, DTD1, DTD2, ENPP2, EPHX1, ETF1, FAAH, GDE1, GDPD1, GDPD3, H6PD, IARS1, IARS2, LARS1, LARS2,
LDAH, LGALS13, LIPE, LYPLA1, LYPLA2, LYPLAL1, MACROD1, MACROD2, MGLL, MRPL58, MTRFR, NDST1, NDST2, NDST3, NDST4, NOTUM, OARD1, OC90, OVCA2, PAFAH1B2, PAFAH1B3, PAFAH2, PGAP6, PGLS, PLA2G10,
PLA2G12A, PLA2G12B, PLA2G15, PLA2G1B, PLA2G2A, PLA2G2C, PLA2G2D, PLA2G2E, PLA2G2F, PLA2G3, PLA2G4A, PLA2G4B, PLA2G4C, PLA2G4D, PLA2G4E, PLA2G4F, PLA2G5, PLA2G6, PLA2G7, PLAAT1, PLAAT2, PLAAT3, PLAAT4, PLAAT5, PLB1,
PNPLA2, PNPLA3, PNPLA4, PNPLA5, PNPLA6, PNPLA7, PNPLA8, PON1, PON2, PON3, PPME1, PRDX6, PROCA1, PRORSD1P, PTRH1, PTRH2, PTRHD1, RGN, RPE65, SIAE, TARS2, TNFAIP6, VARS1, VARS2
